Organism: Homo sapiens
Source: ChEA3 tissue library, skin
Content: genes co-expressed with the factor in samples of this tissue

Co-expressed genes (300):
HNRNPMP2, LAGE3P1, PSMD10P3, ANGPTL6, RP11-762B21.5, RP11-692C23.1, CDIPTOSP, RP11-170L3.4, GGT4P, RBMS1P1, RP11-66N11.6, NAPSA, ATP5PBP7, KRT8P32, AC006116.13, CTD-2583A14.1, PRDX3P1, ZNF596, NPM1P29, AC007899.3, RP11-326C3.4, DHRS7, RPL21P123, TMEM176A, RP13-228J13.6,
NPFF, DUTP2, PPIAP26, RP11-681L4.2, ACOT6, RPS20P20, RP11-12A20.13, RP11-443P15.2, FAM209A, PCBP2P1, KRT8P24, GSTA9P, RP11-386B13.1, METAP1, ASS1P1, TARDBPP2, SMC4P1, RP11-820K3.4, RP11-861L17.2, RP11-157L3.10, RPS2P41, PGAM1P1, LRRIQ3, ADCY10, OR2S1P,
MESTP4, MRPS21P9, CTD-2562G15.2, TPK1, RP11-344N17.15, RP11-344N17.3, RP11-613H2.2, OR7E128P, RNASE3, RP11-474L11.5, MGST1, SLC9B1, NABP1, PABPC1P10, RP11-925D8.1, OMA1, HMGB2P1, SOWAHA, NUDT16L2P, GUCA1A, ZNF14, CYP2T1P, RP11-19J5.1, TMT1B, PRR13P2,
COQ5, MAP9, PSMA3, RP11-261C10.7, SAMD8, SDAD1P1, RP11-339A7.1, FASTKD1, ZNF221, RNASE2, ENTR1P2, MRPL32, RP11-475E11.2, INHBC, BBS7, C8orf76, SELENOF, HNRNPA1L2, PPP1R1C, TPT1P1, ATXN10, AF131216.1, TMEM176B, EIF4E2P2, TVP23CP1,
FOXL2NB, NPM1P31, RPS4XP18, RANP3, BNIP2, RP11-490K7.4, URGCP-MRPS24, MDH1, FIG4, ZNF135, RPS3AP32, RP11-63K6.1, AF277315.13, CH17-248H7.3, TRAM1L1, TTC3P1, KIAA1586, TYW1, C1QTNF4, ACTR6, AK6, AKR1B1, ASF1A, SSX9P, AKR1B1P2,
NEK2P4, ZSCAN12, RPS3P1, ZNF22, LINC02881, TMEM167A, SLC39A9, MTCO3P13, RPF1, GKAP1, RP11-359H3.1, RPL23AP93, RP11-361F15.5, AKR1B1P7, RP11-338L22.3, SGTB, ZNF449, MTCO1P47, CUL2, HSF2, NDUFA5P6, ECI2, RP11-492I2.1, RP11-641A6.5, RP1-3E10.2,
RP11-417B4.3, TMEM267, CTD-2158P22.1, CTD-2062A1.2, RP11-618N24.1, RP11-129B9.2, RP11-421N8.1, RPL7AP69, CTD-2192J16.17, GS1-257G1.1, TAF9BP2, NHEJ1, HNRNPA1P52, AP000350.10, IFT52, SLC25A5P1, KRT8P17, CMC4, UBXN8, OR7E122P, CATSPER3, SNX5P1, SETD9, NDUFAF7, SUMO2P20,
TMEM263, SEPTIN7P1, KLF17P2, PDIA6, TAS1R1, RWDD4P1, VN1R81P, NRBF2P5, ENPP5, RDH8, MED28P8, RP11-136I13.1, REXO2, BAK1P1, ABHD4, HERPUD1, EIF3M, RPL7AP6, GET1, LACTB2, C3orf18, C3orf38, RP11-268I9.4, TXNDC12, RPS19P3,
ZNF234, HPS3, RP11-363I22.3, ELMOD2, MOV10L1, EEF1A1P36, KPNA6, OAT, GAPDHP64, PIGF, SRI, PCNP, PSMC6, RP11-626A5.2, CTD-2544L4.1, RP11-471G13.2, RP11-811O14.1, RP3-497J21.1, RP11-278C7.1, RP11-407P2.1, ATP5MGP4, GAPDHP74, DNAJC3, SNAP23P1, KDM4D,
TOM1L1, CD300LD, AC098826.4, CCT4P2, SKA2, RPL15P18, RRM2P2, RP11-64K7.1, RP11-209D20.2, TXN, HMGB2, ZNF232, PLRG1, KRABD4, RP11-312J18.3, ECHDC1, AC010522.1, FKBP7, RAPSN, EIF2B3, RP11-488L18.1, RPSAP32, FANCL, XXBAC-B476C20.11, LAP3P2,
NUP37, BCO1, RAP2C, BCL2L13, TIMM23, DSEL, ERI1, RPS15P5, BBS12, ARPC3P5, MORF4L1, ZNF619P1, PIGK, FAM86B2, NKAPP1, RP11-614F17.1, LYSET, DNAJC15, VPS35, IP6K3, ELP4, RP3-412A9.12, RPL23AP30, DHRS12, ZMYM5,
COPS8, DCUN1D4, RPS21P1, PMS2P1, SNX7, CRYZ, TIMP4, NDUFA6, R3HDM2P2, RPS27AP3, ALG6, SVBP, BLZF1, CAV1, XRCC4, EEPD1, SRP9, HSPD1P16, C1GALT1C1, RPS4XP9, RP11-12A20.4, RP11-8L18.3, TOMM22P5, ATP5PB, TUBE1

Transcription factor: ZNF501 (zinc finger protein 501)
